Organism: Homo sapiens
Source: ChEA3 tissue library, heart
Content: genes co-expressed with the factor in samples of this tissue

Co-expressed genes (300):
UTRN, FAT4, VAV3, INSYN2A, MAP2, DNAH7, AC092881.1, SLC12A2, AP000866.1, TFEC, TAS2R3, DACH1, CDH7, LRRIQ1, ELF5, SYNE2, ZNF562, YTHDC2, PTPRO, ZNF37BP, LATS1, AC004945.1, SCAF11, CRYBG1, CALCRL,
PCDH15, ZNF726, ITPR1, MBD5, MACF1, ANKRD36, SLC12A1, BMPR2, TAS2R14, FAT1, PKHD1, FUT9, RANBP2, TMCC3, CCDC198, RPL35AP31, SLC5A8, ZNF736, MAML2, FMN1, EMCN, FAT2, PTPRG, ANKRD36C, REV3L,
SPTLC2, DCHS2, PAX2, PGBD2, SYTL2, TCF4, HOXD10, TXNP6, TXLNGY, PDS5B, SLC3A1, RUFY2, MEGF11, CNOT6L, DACH2, KCNJ1, ZBED6, ZNF37A, ZNF585B, MED23, WASHC4, TAS2R31, NOTCH2, RGR, SEMA3D,
CLN5, ZNF492, IMPG2, CSMD3, RFTN2, RUFY3, DNAH6, ARMC3, NDUFA9P1, LRP6, BMP3, ZNF99, TCF12, PAN3, MYCBP2, SNTB2, SMAD2, TSBP1, EFCAB14, SULT1B1, OR11A1, BIRC6, PARD3B, RP11-631M21.7, TBC1D32,
BDP1, GLCE, HOXD4, CADPS2, NPHP3, MKLN1, KCNJ15, AC005042.2, CNTRL, ZNF354C, TBC1D9, APC, RP11-1264N5.1, CLDN8, SIM1, SENP7, DNAJC13, AXDND1, BLTP1, FZD4, ATRX, ADGRG2, AKAP11, ZNF407, ARHGAP29,
ZNF782, FAM120C, KCNJ16, ATAD2B, TMEM72, SCD5, AGO3, COBLL1, TFCP2L1, AGBL3, ELK4, AHCTF1, CD2AP, CNKSR3, ALDH1A1, SETX, HOXD9, CUBN, SECISBP2L, HSPA8P16, HOXB9, OMG, NRIP1, BTBD7, GFRA1,
ZNF594, STAG1, LDB2, ATR, PLCB1, VCPIP1, DDX6, RPL17P19, HNRNPH1, AC012513.4, TAS2R20, ST8SIA4, RXFP2, NKTR, TMPRSS4, RPL21P32, POU5F2, ZNF224, CHRNA7, DDX60L, RNF133, MTRNR2L11, FMNL3, NBPF10, ZNF510,
GJA1P1, ARFGEF1, PDE10A, CHD9, UGT8, NFIB, ASH1L, SLC34A1, ATM, STK3, HECTD1, ZNF568, USP34, EFCAB6, RBMS3, CARD8, ZNF559, GRM7, ZNF26, GRAMD1C, GEN1, VPS13B, KIAA0825, THSD7A, KLF12,
PIBF1, IPO8, LRCH1, MTMR10, RELCH, HTN3, RP11-147I3.1, FLI1, ZNF518B, GFOD2, C3orf70, SOS1, RP11-192M23.1, CAMSAP2, DNAH12, VPS54, ATP1B1P1, LTN1, FAM133CP, TNPO1, WHAMMP2, PEG3, SULT1E1, ZNF81, NUFIP2,
SETD2, ZHX1, LRRTM2, PCDH9, FNDC3B, SF3B1, RPL21P109, HACD4, INVS, CCDC191, RP11-437B10.1, PARP14, ZFYVE16, RASA2, DICER1, RAPGEF6, RP11-536C10.3, OR7E128P, PREX2, RFX3, ZC3H11D, AC006355.3, FOXN2, TAS2R10, DMTF1,
C8orf44, KMT2C, PTPRB, PIK3C2G, ATF2, SLC10A7, FMNL2, EMSY, PIK3CA, TRIM38, ANKRD50, UTP20, ZNF426, TAS2R4, SMAD5, PUS10, CEP350, ATF7IP, MGAT4A, TENT2, SPICE1, PUS7L, SRBD1, STXBP3, EFHC1,
PPP4R1L, MTMR7, TASOR, IMPG1, DDX17, SOCS4, ADGRL4, ERG, USP17L2, HMGB3P9, GDAP2, CD93, SPEF2, ZNF451, NHSL2, RNF138P1, ZBP1, SPTAN1, AASDH, FAM151B, HERC1, MLH3, ZNF678, DOCK9, SYCP2

Transcription factor: MECOM (MDS1 and EVI1 complex locus)
